Organism: Homo sapiens
Source: Harmonizome dataset GeneRIF Biological Term Annotations
Set type: biological term
Association: gene-biological term associations from literature-supported statements describing functions of genes
Measurement: association by literature curation

Genes (20):
BLMH, DEFB103B, FLG, FLG2, HLA-DQB1, IL17A, IL25, IL31, IVL, KRT16, MMP2, MMP28, MMP9, PADI1, PADI3, PDZK1IP1, RORA, STS, TLR3, TSLP

Gene list: filaggrin
